Gene set: abcc8
Organism: Homo sapiens
Source: Harmonizome dataset GeneRIF Biological Term Annotations
Set type: biological term
Association: gene-biological term associations from literature-supported statements describing functions of genes
Measurement: association by literature curation
ATP-binding cassette, sub-family C (CFTR/MRP), member 8. The protein encoded by this gene is a member of the superfamily of ATP-binding cassette (ABC) transporters. ABC proteins transport various molecules across extra- and intra-cellular membranes. ABC genes are divided into seven distinct subfamilies (ABC1, MDR/TAP, MRP, ALD, OABP, GCN20, White). This protein is a member of the MRP subfamily which is involved in multi-drug resistance. This protein functions as a modulator of ATP-sensitive potassium channels and insulin release. Mutations and deficiencies in this protein have been observed in patients with hyperinsulinemic hypoglycemia of infancy, an autosomal recessive disorder of unregulated and high insulin secretion. Mutations have also been associated with non-insulin-dependent diabetes mellitus type II, an autosomal dominant disease of defective insulin secretion. Alternatively spliced transcript variants have been found for this gene. [provided by RefSeq, Dec 2013] (NCBI Entrez Gene Database, 6833)

Genes (11):
- HADH (hydroxyacyl-CoA dehydrogenase)
- CYP2C9 (cytochrome P450 family 2 subfamily C member 9)
- ABCC8 (ATP binding cassette subfamily C member 8)
- GCK (glucokinase)
- ADIPOQ (adiponectin, C1Q and collagen domain containing)
- PPARG (peroxisome proliferator activated receptor gamma)
- KCNJ11 (potassium inwardly rectifying channel subfamily J member 11)
- INS (insulin)
- HIF1A (hypoxia inducible factor 1 subunit alpha)
- HNF4A (hepatocyte nuclear factor 4 alpha)
- SP1 (Sp1 transcription factor)
